microRNA set: UCUGAAG
Species: Arabidopsis thaliana
Database: miEAA, miRBase Seed family mature

microRNAs (1):
- ath-miR5648-3p
